Gene list: PMC4580625-pone.0138726.s006.xlsx-Immune Molecular modules-RORC Mod RORC
Species: Homo sapiens
Database: Enrichr library Rummagene transcription factors
Study: PMC4580625
Set type: gene sets mined from supplementary tables of open-access papers
Resource: https://rummagene.com/

Genes (79):
HPCAL4, HAPLN3, MACROH2A2, TSPAN15, ANKH, COL5A1, RASGRF2, ACSL6, PERP, RARG, UBASH3A, AGFG2, TC2N, THEM5, SIRPG, CFAP36, RORC, CD6, TCF7, ENO2, EEIG1, HSD17B8, RNF157, ATP8B2, TJP3,
SPOCK2, TSPAN18, TNFRSF25, KIF5C, TESPA1, DPP4, CD2, THEM4, IL7R, NPDC1, NR1D1, PBX4, LMTK3, GOLGA7B, RRS1, ATP6V0E2, AMIGO1, ABCD2, GPR171, BICDL1, ADAM12, LTK, LDLRAP1, CD27, FBXL16,
CD3D, LDHB, NCOR2, PDGFB, SIRPB1, PLEKHB1, HABP4, CAMK4, CCDC85C, CNPY4, TTC39C, IFT38, IL17RE, FLT4, CD5, CD3G, SLC4A10, AQP3, FAM171A1, LRFN3, PRDX2, FAM241B, CD28, LCK, FLT3LG,
TRIM46, CD3E, SV2A, BCL11B
